Organism: Candida albicans SC5314
Source: Gene Ontology annotations
Aspect: molecular function
Evidence codes: IBA biological aspect of ancestor; IEA electronic annotation; IGI genetic interaction; ISS sequence or structural similarity

Genes annotated directly (4):
- CAALFM_C105400CA (uncharacterized protein): enables, IEA
- CAALFM_C206260WA (uncharacterized protein): enables, IEA
- ERF1: enables, ISS PMID:11788716
- SUP35: enables, IGI with SGD:S000002579 PMID:11932450; ISS PMID:11932450; IBA

GO term: translation release factor activity
Involved in catalyzing the release of a nascent polypeptide chain from a ribosome.
Identifier: GO:0003747
Parent terms: is a translation termination factor activity
Child terms with annotated genes: translation release factor activity, codon specific (1); translation release factor activity, codon nonspecific (1)
